positive regulation of necrotic cell death (GO:0010940)
Mus musculus, miEAA, GO Annotations indirect mature

microRNAs (31):
- mmu-miR-101a-3p
- mmu-miR-1187
- mmu-miR-1198-5p
- mmu-miR-124-3p
- mmu-miR-136-5p
- mmu-miR-149-5p
- mmu-miR-155-5p
- mmu-miR-15a-5p
- mmu-miR-199a-3p
- mmu-miR-210-5p
- mmu-miR-221-3p
- mmu-miR-26a-5p
- mmu-miR-26b-5p
- mmu-miR-297a-5p
- mmu-miR-297b-5p
- mmu-miR-297c-5p
- mmu-miR-30e-5p
- mmu-miR-324-3p
- mmu-miR-34a-5p
- mmu-miR-425-5p
- mmu-miR-466a-5p
- mmu-miR-466d-5p
- mmu-miR-466e-5p
- mmu-miR-466i-5p
- mmu-miR-466k
- mmu-miR-466l-5p
- mmu-miR-466p-5p
- mmu-miR-511-3p
- mmu-miR-541-5p
- mmu-miR-675-3p
- mmu-miR-9-5p
